GO term: histone H3K36 demethylase activity
Species: Caenorhabditis elegans
Database: Gene Ontology annotations
Description: Catalysis of the removal of a methyl group from a modified lysine residue at position 36 of the histone H3 protein. This is a dioxygenase reaction that is dependent on Fe(II) and 2-oxoglutarate.
Identifier: GO:0051864
Synonyms: [histone-H3]-lysine-36 demethylase activity; histone demethylase activity (H3-K36 specific); histone H3-K36 demethylase activity; histone H3-lysine-36 demethylase activity; histone H3-methyl-lysine-36 demethylase activity; histone-lysine (H3-K36) demethylase activity
Parent terms: is a 2-oxoglutarate-dependent dioxygenase activity; is a histone H3 demethylase activity
Child terms with annotated genes: histone H3K36me/H3K36me2 demethylase activity (3); histone H3K36me2/H3K36me3 demethylase activity (1)
Aspect: molecular function
Evidence codes: IBA biological aspect of ancestor; IMP mutant phenotype; ISS sequence or structural similarity

Genes annotated directly (4):
- jmjd-2 (Lysine-specific demethylase 4): enables, IMP PMID:16603238; IBA
- jhdm-1 (JmjC domain-containing histone demethylation protein 1): enables, IBA
- jmjc-1 (Bifunctional lysine-specific demethylase and histidyl-hydroxylase NO66): enables, ISS; IBA
- jmjd-5 (JmjC domain-containing protein 5;N-acetyltransferase domain-containing protein): enables, IBA
